Relations of Homo sapiens ETNK2 in curated interaction databases, through Pathway Commons

ETNK2 interacts with ATN1 (IntAct/BioGRID) [PMID 32296183]; CYSRT1 (IntAct/BioGRID) [PMID 32296183]; DNMBP (BioGRID) [PMID 33961781]; ETNK1 (BioGRID) [PMID 33961781]; HNF4A (BIND) [PMID 14988562]; HNRNPK (IntAct/BioGRID) [PMID 32296183]; KRTAP12-2 (IntAct/BioGRID) [PMID 32296183]; MAPK3 (BioGRID) [PMID 33961781]; MDFI (IntAct/BioGRID) [PMID 19060904]; MID2 (IntAct/BioGRID) [PMID 32296183]; NOL3 (IntAct/BioGRID/HPRD) [PMID 16189514]; NPLOC4 (BioGRID) [PMID 26186194, 33961781]; PUS1 (BioGRID) [PMID 33961781]; RAB11B (IntAct/BioGRID) [PMID 26186194, 28514442]; RGP1 (BioGRID) [PMID 33961781]; STAT3 (BioGRID) [PMID 33961781]; STX1A (IntAct/BioGRID) [PMID 32296183]; UBE2A (IntAct) [PMID 19549727]; UFD1 (BioGRID) [PMID 33961781]; ZNF185 (BioGRID) [PMID 33961781].